RBP3 (Homo sapiens): relations recorded in curated interaction databases

RBP3 interacts with CCDC6 (BioGRID) [PMID 35384245]; CDC23 (IntAct/BioGRID) [PMID 32296183]; CREB5 (IntAct/BioGRID) [PMID 32296183]; CYSRT1 (IntAct/BioGRID) [PMID 32296183]; EFEMP2 (IntAct/BioGRID) [PMID 32296183]; HOXA1 (IntAct/BioGRID) [PMID 32296183]; HR (IntAct/BioGRID) [PMID 32296183]; HSD3B7 (IntAct/BioGRID) [PMID 32296183]; KPRP (IntAct/BioGRID) [PMID 32296183]; KRTAP10-5 (IntAct/BioGRID) [PMID 32296183]; MGAT5B (BioGRID) [PMID 32296183]; NID2 (BioGRID) [PMID 32296183]; NOTCH1 (HPRD) [PMID 11511084]; PCM1 (BioGRID) [PMID 35384245]; PLSCR4 (IntAct/BioGRID) [PMID 32296183]; POU4F2 (IntAct/BioGRID) [PMID 32296183]; RBM3 (BioGRID) [PMID 26472337]; RET (IntAct/BioGRID) [PMID 35384245]; SPAG8 (IntAct/BioGRID) [PMID 32296183]; UGT2B7 (IntAct) [PMID 24366439].